Gene set: TG(22:1(13Z)/18:1(11Z)/22:1(13Z))
Species: Homo sapiens
Database: Harmonizome dataset HMDB Metabolites of Enzymes
Link: http://www.hmdb.ca/metabolites/HMDB51561
Set type: metabolite
Association: protein-metabolite associations by manual literature curation
Measurement: association by literature curation

Genes (34):
APOA1, APOA4, APOA5, APOB, APOC3, APOE, CD36, CEL, CES1, CETP, CPT1A, CPT1B, CPT2, DGAT1, DGAT2, LIPA, LIPC, LIPE, LIPF, LIPG, LPL, MGLL, MOGAT1, MOGAT2, MOGAT3,
MTTP, P4HB, PLB1, PNLIP, PNLIPRP1, PNLIPRP2, PNPLA3, PNPLA4, SLC27A1
